Disease: Fanconi anemia complementation group F
Species: Homo sapiens
Database: Rat Genome Database disease ontology annotations
Description: A Fanconi anemia that has material basis in homozygous or compound heterozygous mutation in the FANCF gene on chromosome 11p15.
Identifier: DOID:0111088
Synonyms: FANCF; FANCF-RELATED DISORDERS
Parent terms: is a monogenic disease; is a Fanconi anemia
Evidence codes: IAGP association of genotype and phenotype

Genes annotated directly (1):
- FANCF (FA complementation group F): IAGP from ClinVar; IAGP from OMIM; IAGP from ClinVar PMID:10615118; 7 more
